negative regulation of alcohol biosynthetic process
Homo sapiens, Harmonizome dataset GO Biological Process Annotations 2023

Any process that stops, prevents or reduces the frequency, rate or extent of alcohol biosynthetic process. (Gene Ontology, GO_1902931)

Link: http://amigo.geneontology.org/amigo/term/GO_1902931
Set type: biological process
Association: gene-biological process associations from curated gene annotations
Measurement: association by literature curation

Genes (13):
- APOE (apolipoprotein E)
- BMP2 (bone morphogenetic protein 2)
- BMP5 (bone morphogenetic protein 5)
- CYP27B1 (cytochrome P450 family 27 subfamily B member 1)
- DKK3 (dickkopf Wnt signaling pathway inhibitor 3)
- ERLIN1 (ER lipid raft associated 1)
- ERLIN2 (ER lipid raft associated 2)
- GFI1 (growth factor independent 1 transcriptional repressor)
- NFKB1 (nuclear factor kappa B subunit 1)
- PLEK (pleckstrin)
- REST (RE1 silencing transcription factor)
- SH2D2A (SH2 domain containing 2A)
- SOD1 (superoxide dismutase 1)
